Organism: Rattus norvegicus
Source: Gene Ontology annotations
Aspect: molecular function
Evidence codes: IBA biological aspect of ancestor; IDA direct assay; IEA electronic annotation; ISO sequence orthology; ISS sequence or structural similarity; TAS traceable author statement

Genes annotated directly (10):
- Mettl22: enables, IEA; IBA
- Hemk2: enables, IBA; ISO
- Carm1: enables, IEA; ISO
- Ntmt1 (N-terminal Xaa-Pro-Lys N-methyltransferase 1): enables, ISS; IEA; ISO
- Prmt1: enables, IDA PMID:10749851; IDA PMID:15837430; IDA (has input UniProtKB:P70618) PMID:23483889; IDA PMID:8663146; 1 more
- Mettl21a: enables, IEA; ISO
- Fam98a (family with sequence similarity 98, member A): enables, ISS; ISO
- As3mt: enables, TAS PMID:11790780
- Vcpkmt: enables, IEA; ISO
- Mettl21c: enables, IBA

Genes annotated directly: enables, IEA (6):
- Eef2kmt
- Hemk1
- Mettl18
- Mettl21cl1
- Mettl23
- Ntmt2 (N-terminal Xaa-Pro-Lys N-methyltransferase 2)

Genes annotated directly: enables, ISO (4):
Trmt112, Sirt7, Fam98b, Suv39h2

Further genes annotated to more specific terms (80):
Antkmt Ash1l Atpsckmt Camkmt Carnmt1 Dcph1 Dnmt3a Dot1l Dph5 Eef1akmt1 Eef1akmt2 Eef1akmt3 Eef1akmt4 Ehmt1 Ehmt2 ENSRNOG00000063631 Etfbkmt Ezh1 Ezh2 Fbl Fbll1 Fbxo11 Icmt Jarid2 Kdm6b
Kmt2a Kmt2b Kmt2c Kmt2d Kmt5a Kmt5al1 Kmt5b Kmt5c Lcmt1 LOC120093070 LOC120093163 Mecom Mettl13 Mettl9 Mgmt Ndufaf7 Nsd1 Nsd2 Nsd3 Pcmt1 Pcmtd2 Prdm13 Prdm16 Prdm2 Prdm6
Prdm8 Prdm9 Prmt1l1 Prmt2 Prmt3 Prmt5 Prmt6 Prmt7 Prmt8 Prmt9 Setbp1 Setd1a Setd1b Setd2 Setd3 Setd4 Setd5 Setd6 Setd7 Setdb1 Setdb2 Setmar Smyd1 Smyd2 Smyd3
Smyd4 Smyd5 Suv39h1 Tp53bp1 Wdr5

GO term: protein methyltransferase activity
Catalysis of the transfer of a methyl group (CH3-) to a protein.
Identifier: GO:0008276
Synonyms: protein methylase activity
Parent terms: is a methyltransferase activity; is a catalytic activity, acting on a protein
Child terms with annotated genes: methylated-DNA-[protein]-cysteine S-methyltransferase activity (1); protein-arginine N-methyltransferase activity (13); protein-lysine N-methyltransferase activity (63); protein-L-histidine N-tele-methyltransferase activity (2); protein-glutamine N-methyltransferase activity (4); histone methyltransferase activity (63); protein carboxyl O-methyltransferase activity (5); N-terminal protein N-methyltransferase activity (2); protein-cysteine methyltransferase activity (2); protein-L-histidine N-pros-methyltransferase activity (2); diphthine methyl ester synthase activity (1)
